Organism: Homo sapiens
Source: miEAA, miRPathDB GO Biological process mature

microRNAs (8):
- hsa-miR-200c-3p
- hsa-miR-204-5p
- hsa-miR-92b-3p
- hsa-miR-211-5p
- hsa-miR-130a-3p
- hsa-miR-363-3p
- hsa-miR-181a-5p
- hsa-miR-32-5p

microRNA set: mitral valve development
